Organism: Arabidopsis thaliana
Source: Gene Ontology annotations
Aspect: biological process
Evidence codes: IMP mutant phenotype

Genes annotated directly (3):
- AT1G60460 (uncharacterized protein): acts upstream of or within, IMP PMID:26917763 | involved in, IMP PMID:28855712
- BRCA2(IV) (BREAST CANCER 2 like 2A): acts upstream of or within, IMP PMID:15634699
- PFS2 (Homeodomain-like superfamily protein): acts upstream of or within, IMP PMID:15659481

GO term: embryo sac morphogenesis
The process in which the anatomical structures of the embryo sac are generated and organized. The embryo sac develops from the megaspore in heterosporous plants.
Identifier: GO:0048314
Synonyms: female gametophyte morphogenesis
Parent terms: is a embryonic morphogenesis; part of megagametogenesis
